Organism: Homo sapiens
Source: TFLink, small- and large-scale evidence (part 3 of 4)

Targets, continued:
PLEKHF2 NAPB CEP83 ADAP1 RIMOC1 UTS2 FAHD1 CALR GRK5 CENATAC BMAL1 GOLIM4 URB1 PSMB5 LRRC3B QPRT MIA2 PALS2 RNF26 LMNB2 CCDC12 POLR2K COX18 C2orf72 MCM6
TULP1 PIGY PATJ SPESP1 CXCL2 UBTD2 SURF6 GPR108 SCD CCDC14 CLN3 MMD GARRE1 HAUS3 POU3F1 TTC39B ACIN1 LIMD1 CTNNA3 RPS26 MCHR1 WASHC3 DNMT1 WDR62 TENM2
FMO2 MTURN KIF1B TIGAR DNAJC30 MTCL3 NCOA5 TYRP1 PRORP ZMAT5 RNF122 ATP6V1G3 SENP1 CAMK1 TMEM106A LGR4 DXO SRGAP2 INO80B EXO5 UFSP1 TMEM106C GPR27 CITED2 P2RX1
PNPLA6 PSD PABPN1 WDR7 ADAM28 ATP6V1D HAT1 SPX ADCY3 DDO NTN4 MBD6 ZNRF1 GPM6B SELENOS MRRF SDK1 MVD LARGE2 IMMT CRTC3 BRDT UBN2 PRRG1 BSCL2
CACTIN CD37 ADCY1 HERC3 ENPP4 TSNAX GAA INTS3 MYO1E SMC6 BBC3 SUSD6 TOE1 RPUSD2 CA8 NOP58 BBS4 TRIM27 TSPAN19 PAX6 ANXA2 DPM1 CFAP210 RAD51C UNKL
ABRAXAS2 ZFYVE27 INTS8 ADGRB3 FAM228B AMBRA1 RAB28 LACC1 IGDCC4 NDUFV3 ACSS3 FLOT2 RGS8 SMARCD1 SETD4 LIMD2 ARHGAP31 NDUFB7 ANKRD50 ADGRD1 RCSD1 NCR1 ELK1 PDIA3 FYRD1
STARD7 PLCH2 AIM2 WLS GPBP1L1 TUBB CELF1 PRR14L CITED1 DGKE MANBA RNF128 CHST11 PDGFA IGHV3-66 ZNF821 WIPI2 STAM CLP1 NADK PLEKHN1 TTC33 PTRHD1 MRS2 MAF1
DNAJB2 DEPDC7 AFAP1 FBXW11 TNFRSF11A CPEB4 PELP1 COX14 CFAP96 CCDC127 RPS6KB2 CXCL16 C2orf81 TIPRL LMAN1 RPS21 UBTD1 NOS2 SEMA3E RNASEH2A ZNF835 RARS1 BECN1 TRMT9B MEIOB
UQCC2 SURF1 FRMD8 UPF1 TUBGCP5 METTL22 DUSP5 MORF4L1 TUBG2 SIGIRR TLCD2 UBAP1 COL8A2 AMHR2 CCDC32 FRA10AC1 DCAF4 TMEM82 CLPX ATXN7L3 KCP MSRB1 ZBTB44 HBS1L TRADD
ZNF365 SOX6 ARR3 PDIA6 CLTC COX6B2 KMT5B AHDC1 EIF4G2 HOXC4 SNRPG PFAS ACTR6 AFG3L2 CTNNBL1 LCORL CAGE1 PLCZ1 TCFL5 DTWD2 HRCT1 NCK1 DENND4B LRRN4CL HMBOX1
COL5A1 PRDM1 VSIG10 HNRNPA3 HYLS1 ERCC6L KCNMB4 CAMSAP2 SPI1 ZNF260 DLG5 TGFBR3 CBX4 EOLA1 LEAP2 AK2 RCE1 HSPBAP1 ZNF681 DHX30 NAA10 PRR11 ZFAND2A EDEM1 FAM161A
TNIK DZANK1 ORMDL2 CRPPA NOMO3 GFI1B TRABD2A GOLT1A IFT43 SBK3 TMEM14A SKIC3 ZCCHC7 FARP1 EOMES APOL2 EFNA3 C19orf44 PARG CELF2 TGFB1 TSR3 ENPP5 ASH2L THOC3
TRO TMEM86A EDF1 RCHY1 ETFRF1 S100A5 GABARAP GOLGA2 RAB35 ALG9 PRPS2 EHMT1 NFX1 FAM114A1 CAMKMT FBXL15 OBSCN-AS1 HKDC1 CITED4 USP39 FRMPD1 IGLV1-47 HIGD2A SLC22A23 DNAJB9
LRRC17 IFT172 NOB1 PRKRA ZNF862 APLP2 RNF212B GPR153 FMO5 GCHFR FGFR4 LCN10 FBXO32 RAF1 HELT CHRNB1 PDE8A MYOM3 HTT HADH DEGS1 RINT1 LSM7 PLXNC1 KCTD16
NDNF ZCCHC10 ATP5MK PLA2G4C TENT5B TTC16 SPCS1 PRRC2C TRAJ14 GPX8 DPCD TTLL9 GRM8 TECPR2 PCNP SERPINB6 RNF31 SCT GPLD1 CCDC97 NUDT21 MRPS30 ZNF461 TMEM167A ZNF827
ELK4 SS18L1 ZNF114 GGN BCL3 NR2C2AP DDIT3 ZFAND6 HSP90AA1 NCLN POU6F1 DSCR8 RTRAF FBXO28 ATP5F1C CCDC60 TGFBRAP1 TBC1D22B MBIP NGFR EXD1 FH SHROOM3 TIA1 ZCRB1
MEIS3 MARCHF10 MYCBP RAB40B NDUFS4 CIT DNAJC4 BAMBI CT62 SMIM5 BMP8A ADCYAP1 RALY TINF2 TNFRSF1A GEMIN7 TPK1 PSMD3 GTSE1 STARD5 ERFE PACS1 PXMP4 LRSAM1 ZC2HC1B
EPC2 VAMP3 JPT1 ZNF584 HPCAL1 MZT2B AP3S1 PSMD11 SNX10 GALNT14 AKT2 BORCS7 TMPPE SNAPC5 TYMP MFAP1 KTN1 RDH5 CPNE4 ZNF555 STXBP3 ZMYND10 ASB8 CORO6 TBX18
PRKCH VLDLR SCAMP1 WTAP GPAA1 SLC4A7 STEAP3 GREB1L ORC3 NECTIN3 IFITM3 EIF4E3 C22orf42 SLC40A1 ZNF714 NAV3 FAM3C USE1 NFKBIE DOK1 CABIN1 OAF SNU13 GRN CERS6
HIVEP3 HADHA TENM3 TKT AHI1 WARS1 ACO1 HACD3 GSTO1 CCDC57 MYO19 GDNF ANKRD40 MICOS13 ERBB2 RUFY2 CIAPIN1 RRN3 PIANP MRPL15 RPL8 PGRMC1 GLT8D1 ISYNA1 GEM
C3orf70 STC1 PARP4 PRICKLE2 FSTL3 RGCC PYROXD2 IHO1 AP1S1 C2orf80 NETO1 TF MPHOSPH8 KHDRBS3 PLD5 KLK2 CHMP2A PALM2AKAP2 ZFP69 SEZ6 PPP1CB NSMCE2 NAA16 C1orf105 SMAD5
NOTCH2 CFAP276 MCUR1 TMEM147 LDLRAD3 AGO4 THRA IPO7 DAPK2 RTN1 TRBC2 TPT1 SRSF8 RLN3 FLYWCH2 MRPS21 UBQLN4 LTAP1 TRAPPC2B ECSIT DLG1 HAS2 DNAJC25 LONP1 PRG3
NEO1 GTSF1 B3GNT5 TBP ARHGEF10L PCMT1 FBLN5 TSLIG2 CELSR2 NONO HEATR1 TEX9 FXYD7 C1GALT1C1 ANKMY1 EVPLL ACAP3 MIF4GD SPCS2 RHOF TMEM121B PMPCB METTL21A NT5DC1 C14orf39
ADA2 TRIM21 ZMIZ2 NFATC3 TYROBP SELENOH THSD4 MROH2A CPSF3 HDAC11 SLC25A42 PSMG3 ATG4C B4GALT6 HSPE1-MOB4 UBE2D4 RDH10 TMEM101 FER COL4A1 LTO1 GINM1 ABCB8 SLC35F4 NOL4
MAML1 IRF7 PPP4R3B POR HEXIM2 SFMBT1 NOL8 ITGA7 EPHX1 SASH1 RFK TFB2M FOXL2 AP2B1 SYNJ1 OLAH KDM2A ELAPOR2 IL17D GORASP2 LRPAP1 CARD19 CDS1 CXCL12 LRTM1
MCAT KASH5 DNAJC27 ADGRG7 METTL3 SLC25A11 PHF6 LIPH KDM1B SLC39A11 CIAO2B HTR1E PI4KA PEX26 GMNN CXADR GSTO2 TMEM182 HGS GEMIN2 VDAC1 CORO1A RNMT RELCH ZNF850
BTBD9 PSIP1 DCPH1 BMPR1A MED12L NAT10 TENT2 DDHD1 CHUK SH2D3C AJM1 BORCS7-ASMT CD69 LRRC41 NLRC5 CCDC28A-AS1 MGAT4B DCAF10 TMEM51 ACVR1B BUB1 ZNF195 RANBP2 YIPF4 SLC14A1
ZNF626 FAM168A LSP1 MEIS1 H2BC26 AKR1D1 SPAG7 FES ACSM1 GMNC EIF4E PDSS1 CCDC144NL GSAP ZIC3 OLFM1 ZNF512B MRM1 COA6 NLGN1 TRIM24 CHD8 C1orf232 ACSBG2 FAM204A
TRAPPC9 BDNF RGS3 ACAP1 ARPIN-AP3S2 CADM3 ZNF235 LRRC56 AFAP1L1 RAB7A DDOST IST1 AFG2A AHNAK C14orf93 UQCC1 CSK FUS OSBPL11 C2CD4D DRGX C5orf22 PIGP ZSCAN20 DDX11
TMEM131L DYNLT2B HLF PIEZO2 NUDT22 DMWD RLIM DPYSL5 TRPS1 VPS13C LMO1 MAP3K14 CAMLG SCRN1 LRGUK NID1 VPS16 LDLRAP1 LUM VPS4B DOCK1 SPIC CXXC5 WASHC5 GPR21
CDK5R2 ETS2 CEP350 LONRF3 GATM LINS1 IPO11 DBI MMD2 IL23R ARCN1 ELANE KHDRBS2 GPC1 OR8J1 ATP5PB CMC1 PABPC4L RPL26 NMUR1 EXOC1 MMP11 MESD CCDC174 TMEM203
ITM2B SEPTIN6 PLA2G12B ZBTB40 SLC5A3 UBE3A EXOSC2 PFDN1 GNA11 LAS1L SLC66A1 TMEM256 TTC12 NBR1 ARHGEF26 MYH10 TBCD P3H3 NECAB3 CSAG1 LPXN IDE RPS18 HSPB9 RFX1
PSMB3 SFR1 NOL12 MINDY1 FGF2 ZNF451 PITPNM3 INSR IMMP2L GATAD1 GK ARMC8 EMC4 SDCBP2 ZNF611 PGA3 ST6GALNAC6 MAGEA12 SSB WWC2 C1QTNF1 HECW2 PPM1N TRAJ48 OGA
LRRC8B CAST HSDL1 SPDL1 NEXMIF GNGT2 NUAK1 DIP2B PCBP1 ABT1 AADAT ZNF606 SV2A ZHX1 SUN2 FITM2 C10orf143 RHOBTB2 SEMA4B FANCL TRIM16L TAOK1 TEX15 STARD3 SYNE1
YY1 MED13L MRTFB BRD10 ITGA5 MICAL1 GALNT16 EPB41L4A ZNF180 DUSP28 GTPBP10 PPP1R16B IER5 H2AC1 TTC14 NUP35 PDK2 ZNF71 CNOT8 CENPS-CORT MRLN ZNFX1 TECR RND3 XRCC2
REC8 RHBDL1 ASB15 PRKAR2B SLC36A1 AP3B1 MYCBP2 ZNF460 PLOD2 ATP5F1B HHIP CPEB3 PARS2 ACVRL1 CCDC69 SLC25A38 RMI2 RAB22A NCOA1 FKBP2 RPL18 MRE11 EFNB3 MUC3A ZNF536
PRKCQ CLK1 MAPK15 MYH9 MYC C6orf58 MICU3 NHSL2 LCP1 SGK3 NIBAN2 ARHGAP18 FAM193A HNRNPA1 NACC1 DPM3 SIK3 MUTYH OSTC BCL9 SLC13A4 ZBTB45 NDUFA12 IRS2 SP7
CHD1L RAI14 EPB41L1 MYO7B DTNB NGDN CTNNBIP1 PRKD1 RTN4RL1 IGFLR1 NMT1 SCGB3A2 TRIP6 CPED1 SPATA7 GTF3C4 KIDINS220 CFAP418 VPS4A ANKHD1-EIF4EBP3 BACH2 AKAP19 SURF4 DIPK1A ZBTB35
RPS5 GLT1D1 RIMS3 GRHL1 CHPF2 MSANTD3 LYRM4 LRFN3 C2orf69 DNAJC13 LSR TLDC2 SESN1 AGL GNB4 HACL1 ZWILCH GON4L KCNE3 SNTN C1QL3 NPM2 DDRGK1 CTBP2 YPEL4
PRIM1 COG5 PIK3R3 POLDIP2 GLIS3 CDC45 ZCCHC9 TAF9B TMSB4X HPCAL4 CLPP NR2F2 ZNF598 AEN CAPZB SNAPC4 ZCWPW1 TLE2 GNG5 PEX5L ISG20 POMT1 MRPL13 MIOX TMCC1
ANAPC4 ITM2A GPATCH2 PLEKHG4 LRRC73 PABIR2 TBC1D22A NPHP1 ZRSR2 EXT2 PRPF18 PDZK1IP1 UHRF1 PFKFB4 CFAP69 GLUD2 YME1L1 EMP2 C19orf38 ARRDC4 MBD3 TTC24 DCTN4 ATG3 SUSD2
KLF3 DERPC CIRBP EIF1B KRABD4 TIGD5 ZNF316 TTC3 SRSF6 DAPK3 DYNLRB2 ATP6AP1L CEP70 RASSF4 KDM4C PREPL IFIH1 FREM2 TMPO SERTAD1 URM1 STAM2 MYO9B RAB40C WSB1
NOD1 LTB4R ATG9A KMT2B MNS1 GGA1 TTC38 MMP2 PLEKHJ1 INPP4A IL20 ARHGAP42 SEC14L2 GAS2L1 AP4B1 ENTPD7 CPAMD8 TCF7L1 MSH3 MAT1A FAM13C SHLD2 RACK1 MKRN3 SDF2L1
TBC1D8B SLC4A1AP UFL1 ZNF410 ACACB C5orf34 MOV10L1 TIMP1 TRIP10 NFIL3 NGRN TSEN15 CCDC8 CTCFL IL17RB KANSL1 GAR1 GYPA PCDHAC1 C14orf119 RAB24 HSPA1A EID2B POLR2D CDC6
MAT2B KDM3B AAK1 ABHD6 DNAAF19 CASTOR3P IZUMO4 ERN1 RAVER1 FAM227A TSTD3P YPEL1 IQSEC2 ZNF175 MRPL41 PEG3 SNX4 RHBDD2 DHRS4L2 TLL2 G3BP1 GGT7 TMEM135 CLPTM1L GRIPAP1
PCDH10 UBTF ZNF747 FASTKD1 ANKRD63 SRPRB ASTN2 CHP1 OSR1 TCTN1 WDR37 CNKSR3 ARMH4 UBAP2L ACOX2 FAM220A TBC1D23 DNAJC12 ZNF142 MBNL3 GPRC5A NR2C1 B4GALT3 TP53INP1 POTEF
LSM4 GPR176 EIF2AK4 LHFPL6 TIMM50 CDR2 SYS1-DBNDD2 ANAPC7 SYTL1 PNPLA3 SRSF4 NADSYN1 DENND5B NDUFA6 MRPL1 DCP1A HOXD8 GRIN2A TAF9 KRT79 CFAP161 SLBP SHPRH KIAA0513 LHFPL4
POLR3E RFLNA ALDH5A1 HCFC1R1 RASA4 JTB LMNB1 SNRNP27 USP12 YAE1 VSIR TIGD3 SLF2 RSPH9 LIME1 OSBP2 LETMD1 MRPL14 PURG CDCA2 WIPF2 SMIM22 TRIM68 COMMD5 TRNT1
ASCC1 SCN3B SUV39H1 CUL2 PELI1 NT5C2 ATP2A3 RNF144B ZNF878 LASP1NB NPR2 FAM234A ZFP62 BTBD19 PEX14 YTHDF2 PDLIM1 RGS20 ARPC5 GALP SLC2A12 COQ2 BRME1 PUS3 IRF2BP2
H2AC20 CISD2 HDAC10 MGAT5B KRTAP2-4 GALNT7 PGAP4 PPP4R2 KCTD19 ARFGAP2 CERKL AHCYL1 TMEM164 AFTPH GAS6 QRICH1 RHBDF1 ARPC1A NEURL3 CERS1 RPH3AL KRT15 RBMX DGKQ DIAPH2
ALDH16A1 MGAT1 DNAJC5 BTN3A1 ALDH3B1 SULT1A1 BANK1 LST1 GRID1 GH2 NDUFA5 PUS10 TMEM87A C4orf36 SLC27A3 SLC25A39 VARS1 PRR22 BTD CD302 SRRM1 TENT4B EFEMP2 ZNF268 RAB3D
TBC1D4 THTPA FAM241B CARINH TSNAXIP1 PIGZ IGLV1-51 SLC1A5 SSH3 CCDC124 REXO4 NAA20 ATF7IP2 HSD3B7 PSMC4 LMO4 TEX10 LSM8 CYB5R1 CDHR2 SNTA1 INIP LRCH4 AAR2 SIRT4
GUCA1B NREP PIH1D2 TANGO6 TOX ADAT3 KIAA0408 GOLGA5 SLC27A2 RDH12 DNTTIP2 TAF1 INTS12 MTMR4 FBXL20 DEPP1 FBXL5 RELB TSEN2 EIF2B3 ZNF112 CIROZ SCRN2 RDM1 TMEM143
GORASP1 MED15 C21orf91 TMTC3 LZTR1 BIVM SERPINI1 TPCN1 INSC FOXO4 DUSP11 GIPC2 CORO1C ZNF629 AZIN2 PTCD2 TSPAN14 OTULIN PPP1R2 RNPC3 CX3CL1 RNF149 RCC2 RPL21 BUB3
CNBD1 LAYN KBTBD4 CNTNAP1 RRM2 RAB3A ATP6V1G1 IL11 CCDC24 IGSF8 MRPS11 HCN1 NETO2 CCNJL MATK NAP1L3 SRRT ZNF639 XRN1 KPNB1 DOCK5 C8orf76 S100PBP BRWD3 MLEC
PLEKHA4 MNMIP1 ZNF746 KPTN SESN3 MSMO1 LRFN4 SAMD5 EID1 SSR2 URI1 CCDC63 ALG6 CTXN1 FAHD2A PHLDB2 STPG1 SLC25A5 EXOC8 AMY2B CFAP61 NOP16 CDK1 TRIP11 TMEM242
STK11IP ENC1 PMM2 CARHSP1 BRCA1 GPSM2 SLC2A4RG NR2E1 GNGT1 CYB5R4 CSNK1A1 SLC25A43 MOAP1 TMF1 COLEC12 QPCTL MSC C11orf96 ZNF165 CDC73 SWI5 ERCC8 M1AP ZNHIT1 USP51
B4GALT5 SGMS1 SRD5A1 KIF3A TMEM94 CNOT3 GANAB LGR5 NLGN2 STOX2 ACE HNRNPUL1 SENP2 MC4R ECEL1 PSCA ATP2B1 MAPK9 GLOD5 CYGB SYNRG PEX2 APOBEC3C EIF3F ZNF708
SV2B C15orf62 BPNT1 TAF1A ASAH1 USP53 IP6K1 LHX4 DACH2 POM121C RNF38 MTMR9 COP1 ZNF14 STK11 ZNF704 TSSK4 RAB20 CERS2 NDUFB1 HNRNPH3 FAM110B TUBGCP4 GTPBP1 CXXC1
ABHD15 POT1 JSRP1 ZFYVE21 ZNF571 RRM1 SCNN1G ZNF600 NCOA2 LMTK1 SEC61A1 FBRS CRISPLD2 CAMKV BAZ2A RBM4B MT-ND2 ZNF790 WAC RECK DHX34 WDR3 LBR CEBPZ SYCE3
REC114 TYW5 PLSCR4 GPR173 LIFR HDGF ZNF740 ATP7B MAP4K2 SERTAD3 CFAP45 ZNF19 CEP152 CBFA2T2 CLSTN1 NPAS3 SOX15 ULK1 RAB3IP CCDC88B MTERF2 UBXN7 ZNF619 ZNF155 OXCT1
NDUFAF2 NINJ2 UPF3B KCTD8 STEAP1 NFKBIZ MND1 ZNF75D NAA15 ALCAM DEDD CDC23 IGLV3-19 PHF12 SLC39A7 ZNF385A RNF207 GRM4 FASTKD5 PDZRN3 EIF2AK1 B3GALT4 DBN1 WBP4 SH2D2A
ZNF791 COG3 PHTF1 DND1 NAA38 DNAAF1 KBTBD7 KDM4A EPM2A FOXS1 C11orf91 C9 PALM3 H2BC11 ZBTB22 ROMO1 F3 SMYD2 HSF5 TOX2 AASS ING4 MTCP1 DNAJC17 ZNF572
CENPO ORC6 ZNF655 ZKSCAN1 C19orf84 IFT25 CD8A API5 SMARCA4 ATG10 RAB34 CDK5R1 TSHZ1 GALNS CELSR3 ADAM10 RABAC1 NRXN3 GCA MTR RIGI EWSR1 PECR TSPYL6 SRCAP
METAP2 VPS52 ZNF513 CYP46A1 NIPA1 ZNF724 YWHAZ STK10 COX15 PTPRS C2orf42 SEC61G FNDC10 USP17L7 RAB32 PPFIA1 NOCT APOC3 C1D ADM ZMYND12 PVALEF ZCCHC24 PCDHB15 SGO1
TCEA1 CUX1 SLC61A1 TOM1L1 ATXN7L3B WSCD1 TEAD1 BLTP2 PARD6B NRXN1 FANCD2 SCARA5 HSPA1B IGSF3 FAM78A TRAPPC4 NSUN2 CTDSP1 CHURC1-FNTB CDKL2 IFT80 PHLDA2 TTC5 ORC2 ZNF664
ZW10 UPP1 CABP5 TXNDC11 NAALADL2 TRIB1 ST7 FUCA1 ELMO1 MCAM ACBD3 MTHFSD RPN1 SMUG1 MAGED1 EIF2B5 XPR1 CTSC THSD8 FAM24B LSM1 EPHB6 TYW1 RASGEF1A COL9A2
LYLDT1 PVR GGNBP2 FNTA C7 TRAFD1 GNG4 SARS2 MAST1 CSMD3 ACP2 TEX264 RAB2B MED20 HEXIM1 GRK3 ABCC10 GNAT1 GPR161 PDE3B EVI5L CAPN1 CUX2 RCC1L RYK
MTAP GLB1L URGCP-MRPS24 RNF185 AGBL2 MBOAT2 ABLIM2 PHF13 HELLS WWOX PIK3CB FDXACB1 RUMY2 EED SLC25A37 EME1 HYCC1 RPS24 PRKX CALCOCO2 CNGB1 RNF2 ZNF564 SLC12A8 AGT
PPA1 GET4 CRYBG2 SPATS2L MED26 GIMAP8 LRATD2 IGBP1 AQP3 STING1 CCL15-CCL14 ZNF90 PPP1R12B PLPP1 PAK2 ZDHHC3 JAM3 SANBR EPS15L1 SLC35C1 ARRDC2 UQCRH PTPMT1 RASSF1 SRRM4
TAFA4 SLC7A8 SPINDOC MECOM ATP6V1F HOXD9 GNL2 CPSF1 TMEM72 PABPC1L RSRC2 VCPKMT STAT1 TRAJ57 PCBP3 SP110 FGF19 GABRA6 ENDOD1 ICAM4 MRPL19 GID4 INPP1 NR4A1 ARIH1
KDM4D SYVN1 SORCS2 IRF1 DPH5 CLTA ELOVL4 PRKAA2 MIR1915HG MAP3K20 PRIMPOL PDE2A PRR5 HNRNPU TSPAN3 ICE2 OR11L1 TBC1D5 ITGB5 PIGC FMO1 ZNF239 TTF1 MGRN1 PLXNB2
TPM3 PRRT2 PLIN4 LEMD2 CFAP20DC SHC1 CCT4 TNKS2 MAP1LC3B SMIM19 WNT7A CDH5 CDC27 ZBTB41 ZNF608 FAU SOHLH2 PGRMC2 POLD1 LMLN TCP10L PRSS50 PREX1 ZSCAN5B SIGLEC6
REV3L STAU1 SEMA3B FKBPL TMEM170B MAFK IL2RB SCAMP2 CSTB BEX5 WDR83OS TRAF2 CRTC2 CDV3 ENTR1 ZDHHC13 SHROOM4 RUMY1 ACSL6 ABHD8 PMAIP1 GABPB2 SHOX2 GPM6A CLDN16
PTP4A2 ARHGAP23 VBP1 BTBD8 THAP5 ZNF214 CHMP5 IQSEC1 DKC1 TMEM231 C1orf21 MIPOL1 ROCK1 CLNS1A KCNT2 PHAF1 PSMG2 LRMDA PSMD10 PEF1 PAPLN NT5M EHD1 HTD2 SYNGR2
PLOD1 MED9 BAG3 ZNF576 PLA2G12A AGO2 DYNC2H1 ZNF879 HSPB6 ALG2 LENEP TIFA BABAM1 PBK GRAMD1A MTMR11 TDRP FAM117B ST18 MPST RASAL1 LUC7L3 PPFIBP2 TAC3 RPF1
LARP4 PRPF39 SLITRK5 EXOC3L1 EXOSC1 ARMC9 SMIM13 SNX22 ACTL6B C6orf163 RAB3IL1 DNAH6 ADA OTUD3 CFAP77 HK2 ZNF556 ZAR1L TJP3 NFYB DDX42 RUSF1 PDC ESD ETV3
PHF8 ARID1B CILK1 SSMEM1 FAM151A SLC7A1 NOA1 MYLK4 MFAP2 NKAIN4 AHSA1 KCNH4 TMEM259 ASPNAT VWF CKS1B USP42 TMEM123 LRRN2 LOX FBXO36 FBXO15 LSG1 PRDX1 MISFA
DENR EFHB DNAJC5B TEX30 KCNJ5 ZNF518A FAM81A FOXN2 ZBTB12 LAPTM5 PPP2R3A MVP BAP1 FOXD4 B3GNT2 PXMP2 GRAMD2A MAP3K1 LRWD1 TRAF5 DBNL FAM91A1 TGFBR3L SEPTIN12 TMEM63A
KMT2C ZNF551 SULF2 RRM2B SLC26A11 CCL18 TNR KCNK15 SOX13 ZMIZ1 CIB4 ARL6IP4 PEX11A EIF3K CENPA RAB30 HAPLN2 ARL13B NEUROG1 PTMS CSTF3 SRGAP2C PIGS EMB GAD1
SYT6 GALT CACUL1 PPP1CA USP27X KCNH3 CLPTM1 CRELD1 ZNF570 TBX3 PCDHB2 DCUN1D4 RSPH4A AOC1 TMEM43 KATNA1 CARD8 PCNX4 PMP22 DGKB GRID2 PRC1 CADPS NUP50 NEDD4L
DUSP18 TMCO4 CRNKL1 TP53INP2 SFTA2 FCER1G ZNF322 YJEFN3 TMEM79 LEPROT MAGEA10 SBF2 H1-5 DCBLD1 IMPDH2 HK1 GGA2 KRTAP10-11 GLRA1 UBE4A SAP130 SHISAL2B ARHGAP28 DMBX1 ERBIN
NDUFA9 RAB11FIP2 TEP1 PDE5A SLC35F1 GDI2 VASP ASIC4 EXOSC4 KHDC4 PTBP2 PPM1B ZNF610 RABL3 MT1X NAPEPLD SKP1 CA1 ATP5MC1 SORD ARHGAP5 ZNF428 GOT2 ASNSD1 TNFRSF14
THAP6 SNRPD3 ISG15 CKLF BBX PIGX FNBP1L GEMIN8 GPC6 ATP2B4 MAPK4 ATP6V0E2 GLDN KIF15 PAK4 ADIPOR2 SLC2A5 DCAF11 OLA1 MPV17L KHSRP KIF13A IAH1 IKZF5 LCN2
ZNF398 ESRRG C2CD2L ZNF585A ZC3H12A OCC1 BAG1 TMCO1 GPSM3 MTNAP1 SYNE2 TFF1 FKBP1B PPP2R2B MKNK2 MYRFL TMEM181 FSIP1 ZMPSTE24 RANBP6 CLMN SACK1F VPS41 ETV2 RPLP2
CPNE5 DDX3X UTS2B CASKIN1 PPIC C11orf24 FAM221B MGA CCDC136 GRIK4 CALR3 MYNN GRK1 PARP8 ZNF93 FRYL MLXIP PRMT2 KAZN PODXL2 OLIG2 USP3 PIP5K1C IFNGR1 GOLGA8B
USP25 MAP6 C19orf73 KCTD9 PLCG2 ACADSB CCR10 ST3GAL4 ENPP2 TYK2 C1QBP PRKAR1A ATP8B4 YRDC DGAT2L6 GTPBP8 CFAP68 BEST1 MEX3A KCNJ5-AS1 TLCD3A NNMT PPM1H COL27A1 H2BC1
INO80C YAF2 EMILIN2 ADAT1 NEMP1 CFAP53 STIP1 TSFM AMMECR1 TUBGCP6 PMM1 SET LMAN2L SFT2D2 LOC402624 ACAD11 TMIE ADAMTS14 CD36 FOXO1 RAB15 GPR35 RPL7 PHLPP2 PYGO2
STK40 SPTAN1 COMMD4 ZNF254 BCO1 SEMA4F CALCOCO1 SPON2 ENOX1 TMEM126B SMG6 METTL14 RABL6 PTGDR2 MAP3K4 SETD2 ZNF621 RAD17 PBLD SHF HSF2 ELAVL2 WIZ CTBS KRTAP12-3
LIN7B PPARGC1B CRLF1 TUBA4A BLOC1S3 NCSTN NLGN4X KYAT3 CNBP ATP1A1 DCAF13 ACAN IFIT5 MRPS31 MRPL51 EXD3 CPNE3 ATF5 ARHGAP22 CDK8 TAF11 KATNAL2 SUMO1 NUP85 DLX2
AQP11 CCT3 DIABLO LMTK2 SLIRP-OT1 CLIC3 DNAJC1 PTPN18 LPAR2 PITPNM1 ATG4D CPT2 FZD7 CDK20 DMGDH TMIGD3 ARK2N ASAH2B CHCHD5 TMEM33 DYRK3 KIF5C ZHX2 XPOT VPS8
SORBS2 RHOG ZNF407 TRAV8-2 PHF21A PGM2 G0S2 NCKAP5L FUBP3 HES6 SYCP2 EMD UBE2Q2 USP21 PIP4P1 TIMM9 PHLDA1 AP5Z1 RHOBTB3 TMPRSS11F ANKRD52 CFAP300 SP4 POC1A AKIRIN1
CORO7 DOLPP1 POLQ MRPL33 PATZ1 RAET1L WWTR1 RCBTB1 NAMPT ASH1L GBX2 CREB3L4 BET1 GPX1 USP6 LAPTM4A KBTBD2 ARL10 FAM120A VCF1 WNT11 DHX15 ATOH8 SLC39A9 RASSF2
ZSCAN31 TAB2 TOP1MT NT5E THRSP SEC61A2 SON ATF3 ALKBH4 PTPRN2 CACFD1 RPS6KC1 TMEM158 PLAC9 NUB1 NDST1 RBP1 FAXC SKI ARHGDIA ATG9B SPATA20 TRIO HNRNPK TRBV28
L3MBTL3 CPT1A PARVA REXO2 SLC25A1 ZNF721 PUF60 CREM ATRNL1 MYL4 ZNF649 LRRC40 SLC6A19 JAKMIP2 ARPC2 CATSPERQ TEAD3 PIAS1 LPIN3 ELP6 SLC17A5 ZNF530 RGS4 ZNF496 USP28
ANTXRL AK3 GUCY1A2 FKBP4 FADD ZNF85 FKBP5 FOS LTN1 TNIP1 SHROOM1 TRPV3 BARHL1 TANK ACTR1B MMS22L SLC24A3 RPL27A SP2 TIMM10B FXYD1 LMTK3 TMEM105 CAV2 HJV
C16orf95 SPSB2 PRNP FBXO27 RNF8 VWDE PHF20L1 CDC42SE1 KRCC1 TP53BP1 NR1H3 LRP8 CGNL1 CARS2 RS1 RGS16 IL17B ZSCAN1 TMEM9 SLC16A1 TGIF1 DNAJB8 RRP15 DERL3 GNB2
ZNF81 PACRGL POLL POU2F1 RESF1 RCOR1 ANAPC2 HDGFL2 SLC26A5 GFOD2 SLC4A5 C2orf15 AAGAB KANTR BBS2 YIF1B YWHAH EPPK1 TRPM8 GAL3ST4 UCHL5 NEFH DCDC2B PANK3 ERLIN2
SNN RHPN1 TRMT10A MPHOSPH6 DCAF7 PCDH8 RBPMS KIF16B RALGDS CEPT1 CCN2 SMDT1 SEPTIN4 PAQR4 THAP4 RTKN RNF19A GTF2E2 PITHD1 ZBTB38 MAMDC4 ABCF2 DDX51 TMEM18 GAB3
FCSK SYNJ2 MYOG CABP1 CWC15 ACCS CHEK2 CCDC85B RIPOR1 CAPS2 OSGEP PJVK RLIG1 ZNF395 AFDN SNW1 GLYR1 ISOC2 SAP18 MMP24OS PNP SCN2B PTER NUDT13 RPS6KA1
CASTOR1 UBE2L3 TOX4 WDR55 VPS9D1 TTC1 MYORG UBE2Q1 IL11RA SMPD1 PNMA8A COPS6 STK33 ALDH18A1 ULK3 RNF144A C11orf68 BRD4 INSM2 ASL APOC1 OLFM2 PNMA1 ARHGEF19 ABCE1
COX7A2 PARD6G CAPZA1 NT5DC2 ABCC3 SIGMAR1 FUCA2 NCKIPSD SKA2 KLHL21 MRO LRRC24 MCM3 TRIM58 ZNF569 ATP10A TLE5 ATP6V0C LMAN1L KDM5D SMAD4 FNDC11 CEP20 GMPPB GLIPR1L1
ERLN PLPPR3 DNAJC2 CIB2 ZNF677 CSGALNACT2 PPEF1 SUSD5 CNGA3 TRAPPC3 GNB5 ADGRB2 ZC3H11A KCMF1 TMEM11 RNASEH2B NR2F6 SETDB2 SNUPN PRPF31 CHRNB2 ZNF597 SNX20 PPP6C KANK4
ZZEF1 CYBA RPL10 SRGAP1 BATF3 TBPL1 SLC52A2 ERAP2 MED22 MELTF DHX37 NFIC GGPS1 MED8 TEX14 ZNF256 RPL30 DEMA1 IREB2 SHROOM2 ST6GALNAC4 BAP18 PRUNE2 SCN5A MCM8
CBLN1 AZIN1 DYNC1I1 DBT PCDH18 IGF2BP3 ZNF182 RTF1 STK24 CCDC6 USP43 GRAMD2B NR4A2 ICMT FUNDC1 SEPTIN2 SLC35E2B NDUFB5 FGF8 CCP110 TCP1 ARPIN HERC4 ISCU HOXC10
SRF MAMDC2 SMIM30 PROCR UQCRC2 TBC1D15 LNPEP HAVCR2 CHAD RNF215 ARHGEF10 CSPP1 C7orf57 C19orf47 SAP30 LY96 NAPG ATP5F1A LRRC38 CPSF4 SH3RF1 TPGS1 IMP4 APRT SLAIN2
CGB1 PKN1 SNAPC1 DHRS1 ABCD4 TNK1 PRELID2 LRFN2 SLC25A27 RAC2 MPND DNPEP ZNF446 ANKRD65 GABPB1 COPG1 KCNQ5 HDHD2 HOXA7 ACVR2B GDPD3 BICRAL ODR4 OR5I1 OSER1
DCXR DCAKD TTC4 BRAP KCNC3 BTF3L4 SNAI1 POLG HOXC13 MTHFR ACP1 IFT52 RHOT1 PPIF IL33 SLC20A1 PROSER1 HDAC7 USP6NL UQCRQ KIN CFAP73 SLC35F2 BRWD1 GPAT3
OCEL1 ZNF468 UBXN10 GPX3 SDHB RWDD4 PDIK1L UBR7 GXYLT2 SNRNP48 ARNT HOXB4 GTF3C2 WFDC3 AVPI1 NUBPL CAPN5 PPP1R3F SORBS3 DDX23 LTBP2 TNNC2 GMPR NTSR1 JAG1
NBEA TGM2 FBXO6 GSTK1 ZMYM3 ORMDL1 MOSPD3 SRM NUCB2 CCDC181 SRPK2 NPFFR2 RASGEF1B NDUFA3 MRPL30 CD164 NAT14 PDCL3 NDUFAF5 GABRB3 NUP160 CLDN2 KRTAP2-3 MIF MLST8
QSOX2 FAM50A TONSL OLR1 SLC27A5 SENP8 PLEKHA8 BKGD ART4 ZNF74 MILR1 FNDC4 MTCH2 ATP1B1 LSMEM1 SH3GL2 MAJIN GPR148 KCNA7 CYP19A1 AIG1 IGLV2-33 ZKSCAN8 PRPF19 ZNF613
SSC4D BCKDK NTN3 R3HDM1 AGRN TCTA SRRD SPTBN4 FBXO11 LLGL2 DNAJC24 CPB1 RAB6B PRXL2A RAB1A CACNG2 ZFP1 MPPE1 ANXA5 NME4 PMCH NAIF1 BAG6 UBE2M GNB1
ZNF595 OR51B5 TMEM59 SH2D5 PHYKPL MALT1 MRPL22 TTLL11 SDF2 SELENOF WNK1 ACOT7 MOCS1 MRFAP1L1 CFAP298-TCP10L SCCPDH ZNF230 MLXIPL LRRC8E LYSMD2 IL13RA1 SLC46A1 UQCC4 KLF5 KCNJ2
PRTN3 EHD4 SRSF3 MRPS18C LRRC71 SARAF TNIP3 PBDC1 DRAM2 PRP4K PIGK TSN RPEL1 USP30 ABCB11 TPD52 ALDH6A1 ZNF121 REXO1 ATG5 HACL2 SPRY2 RETSAT PTPN22 PRR25
SMOX GFOD1 ITGA3 XYLT2 TAF2 TVP23C TRAV41 TRAPPC6B MACIR MCCD1 WDR86 BASP1 COX5A CELF5 MDM4 PAPSS2 NEUROD4 CDC40 TMEM108 PAK3 UTP3 H4C1 DNAH9 SCN4B SMARCD3
MFAP3L FHL3 H2BC13 KCNV2 INTU SAXO2 DAAM1 SMAP1 PKDCC SINHCAF ZNF280B TRIM11 UQCR11 DCTN5 AARS2 SATL1 ADAM17 SETD5 INKA2 ARFRP1 TRBV2 LRRTM2 GPR37 RTL8A C1orf56
RHOT2 ADAMTS3 RAB31 BANP PCBD2 KCNH7 CALM2 LMO2 MIGA1 PKN3 HECTD2 RSPRY1 RAB5B SLCO3A1 TRAV3 RFC2 POLR2I CISD1 TRIM63 MT-ND4L RAG1 RWDD1 KCNB2 LRIT2 ZNF213
PIPOX ELN SLC22A8 RPS3A IRF3 SERPINI2 CFAP91 PIGW PHF10 OXTR TNNT1 SOCS3 SPON1 SIX1 KPNA7 SLX4 STRADB PPP1R8 SLC35H1 ZNF641 STPG2 ARL5B FNBP4 P2RX5 SMIM8
NELFE AREL1 TOMM34 TRIM35 KDSR FOSL1 MSI2 GIN1 CCDC125 PLPP7 NABP2 ESPNL DTD2 CPNE1 ADCK5 CCDC9B CCR7 FOXN4 IFT20 USH2A TAF5 PLEKHF1 PEMT GLDC CEP192
QRFP GATA2 SHPK PCIF1 RNF150 SLCO4A1 JARID2 TPM2 TXNDC12 SLC8B1 ACTN4 ATP6V0D2 RECQL RAPGEF2 PUS1 OXSM CCDC78 PPP6R1 SLC39A4 IGF1 EPB41L4B R3HDM2 TSNARE1 PIP4P2 ATF6B
ADPGK FXYD2 ORMDL3 LDB1 ENGASE TRGV5 SPARC ERLEC1 AP5B1 DNAH12 VPS35 OFD1 EXTL1 KCTD10 SOX18 DESI2 OSMR COXFA4L2 ANKRD39 GEMIN4 CD68 KDM5C ERICH1 DNAJC16 LGALS3
TSPAN1 AQP8 RRAGD CTTN RPL4 RNF34 POMGNT2 IGFBP5 GCNA BMP7 TRAJ26 LNPK SPRED3 BARD1 SEM1 FZD4 IWS1 SNF8 C6orf118 ZNF280A SH3BP1 IMPG1 ITPR1 SNX33 MKS1
PI4K2B ALG5 PGAP2 KLHL9 BICD2 NKIRAS2 TM2D2 DNMT3B MRPS23 DSN1 BAX FBN3 IKBKG ZKSCAN3 FGFR3 STK38 ITGA4 SUSD3 MYOM1 NOP10 FAR2 CDK13 FOXH1 GNAT2 PARP11
ADORA2B RNF44 DRAM1 ZNF205 YWHAB TRIM10 TMEM102 LARS1 SKA3 NR6A1 PCDH1 SLC39A5 SVOPL GCKR SBSPON CTCF THADA WDR87 PCBD1 TUBA1A RPAP2 APH1B TMEM68 TMEM144 PIK3IP1
HIBCH EXOC3L2 KCTD7 DNASE1L2 AGAP3 PPT2 EPHA3 TCTN3 ZNF808 PPFIA4 YIPF3 IL6R RGS5 STX3 RPL3 MECR EPDR1 SLC25A33 ZFPM2 ENPP3 XPNPEP3 ACTR8 ZNF658 TGDS ZNF341
HMGXB4 GLT8D2 TREX2 SPOPL LOXL3 ANGPT1 ACTN2 DLEU7 MRPS35 FBXO43 SLC25A45 ABHD3 TMEM183A AATF RORB HSF1 SLC12A4 TLCD4 ZNF706 SOAT1 KRAS MSANTD4 PML GOPC SLC5A2
MAP3K9 PRDM16 HMX3 ZNF491 NUDT19 RFXAP SCN3A GABPA INPP5F BST2 MCM7 C1RL CNOT9 FIP1L1 ID4 RNF183 CRYBG1 TCTN2 RHOH ATP10D ROPN1L SNRPD1 UBR4 ACSS2 TMEM208
NRXN2 MEAK7 VIRMA NDST3 LRRC14 NEMP2 NXPH3 ESYT1 SPPL2B C11orf21 CCDC51 VPS37C GPNMB JCAD KHNYN KCNN1 TP53BP2 OAZ3 APLP1 ADM2 TRAK2 PPP1R9A HAAO PHACTR2 UBE3C
DUSP16 IARS1 ZC3HAV1 ASB16 CCAR1 CADPS2 MASTL ZNF674 MYBPHL INCA1 FBXO16 IGLV3-32 ADGB COMMD10 DDX54 EEIG2 ABCA8 YIF1A PTPRF PCMTD2 LGALSL ZNF567 ETFDH CANX HAP1
RPAP3 MYL12B CNEP1R1 RNF43 ALAS1 UBL7 OTUD6B RPRM LRIT3 RAB3GAP1 UTP20 ANLN SPRING BCAN KRIT1 IER3 ZNF667 PPP3CC ACOT13 HDAC2 MYL5 PIP5K1A CRIP2 NFASC SYT16
CDPF1 C12orf76 IPO4 ACAP2 INSRR PTAR1 SCOC CDC50A GGCX CTU1 MYO1D NSUN7 PASK ALDH1A3 GGA3 UBE2A PORCN XRCC3 ACP6 GTF2H5 HIBADH RHAG TRDV3 TJP2 DAB2
RXYLT1 SSH1 NBPF14 AFG1L MARCKS TOMM70 PARP16 CHRDL2 ARHGEF25 CDC16 MCM10 NLRP14 RABIF CREB3 CDKN3 IL1R1 HGD EIF1AX ARL6IP5 POLR2L SH2D7 SBF1 ABCA5 FOXRED1 PPTC7
TNNC1 NMU TMEM186 EMC8 LRRC47 SENP7 OSBPL1A TRIM65 EPRS1 LIAS SERINC5 SPARCL1 NKX2-3 SPAAR SLC2A3 CEP120 MBD3L1 PMVK ADRA1B RSPH6A UBE2N DOK7 CYP4F3 DNTTIP1 CYREN
PRDM15 AURKA MAP6D1 OTUD4 STK32A SSX2IP ANKAR PHF21B NFYC NKX6-1 ZNF789 SPIDR KLK13 GJC1 EIF3H ANKRD13C-DT FAM107B NUDT16 PRELID1 GCN1 ZDBF2 HOMER1 ZSCAN29 CNBD2 CFAP97D1
SLCO5A1 ELOB DNAJB6 DOHH FAM131A ARK2C ICAM2 VSTM2L LTA4H SLC13A2 DRC11L PCDHB10 UPK3B SENP3-EIF4A1 CEP55 PHF2 COQ7 MTERF1 PEX13 MOCOS MFSD2A MRPS26 WFDC1 RPL27 UBE2W
GADD45A ARMCX4 CBY1 MAPK1 ID1 CDCP2 DESI1 RTL8B LTBP4 TMEM87B RC3H2 RNF225 HP1BP3 FUT9 TK1 RBBP8 HOMEZ PMS2 STK36 XIAP ERCC4 CXCR4 CHST10 TMEM191C PSMC3
CAPNS1 CCDC85C CHMP6 BCL10 CDC42BPB ZC3H14 MAGI3 IL5RA ELMO2 ACADL MRPL10 DEPDC4 DAD1 CHMP2B GET1 ZRANB3 ISLR PDLIM3 TSC1 OIP5 CLIC2 NDRG2 WDR43 CPNE2 RBM33
CBLN3 CAD CORO7-PAM16 PRR16 ERRFI1 TMEM53 ANKRD55 RPS27L TICAM2 ZYG11B ASXL2 MIS18A NXNL2 SAMSN1 MRPL58 NEURL2 ESF1 DPF3 SGSM2 IDO1 OSBP DNAAF4 RAB5C TCF20 CCDC66
CLDN12 SP6 OAZ1 MFSD1 SATB2 PIK3AP1 IGLV7-46 ADAMTS12 EHMT2 P4HA3 ZNF69 REXO5 ZKSCAN7 MISO1 CMTR2 FAM169A UBE2E1 TFDP1 NALF2 GRIK5 ECM2 TNFRSF12A BCAT2 KCNQ2 ZNF484
CWF19L1 TTK LZTS3 SNORC TEX54 CLNK NNAT RGP1 BNC1 KCNK3 THUMPD1 ENKD1 PPM1D MRPL55 KDM5A APEX1 ANGPTL6 TRIM69 ODAD1 SLC31A2 TRAPPC12 CCT6B STK17A MAGI2 SP9
PRMT3 BLVRA AKAP5 BTBD1 SARNP INVS HRK ZNF83 RPL41 UTY LIMCH1 ABHD2 STEAP1B PCDHB16 YJU2 TTC39A REN FAM181B CEBPA GNPTG FAM133B BCR KLF6 ZFP90 ZFP14
USP8 IQCC YTHDC2 RNF170 ZNF304 IDS TP53I13 AK9 NDUFA7 ASRGL1 FAM124A UBE2G2 DLGAP3 ITPRIP RGSL1 USP5 POU3F2 MB ITPA RAB11A CACNB1 ELP2 IQCE CRIPAK DDC
ACSM4 FGF5 MAU2 NPR3 UNC79 USP24 GATC PRKACB TRIML2 BSDC1 FBXO31 TNIP2 BORCS6 TMEM256-PLSCR3 ACADS NR1D1 FAM194C CISH DBF4 MARK1 NIP7 MYADM TRIM33 DDIT4 MN1

Transcription factor: NEUROD1 (neuronal differentiation 1)
